endolysosome
Xenopus laevis, Gene Ontology annotations

An transient hybrid organelle formed by fusion of a late endosome with a lysosome, and in which active degradation takes place.

Identifier: GO:0036019
Parent terms: is a lysosome; is a endosome
Child terms with annotated genes: endolysosome membrane (1)
Aspect: cellular component
Evidence codes: IEA electronic annotation

Genes annotated directly (1):
- tpcn1.L (two pore segment channel 1 L homeolog): located in, IEA

Further genes annotated to more specific terms (1):
- slc15a4.L (solute carrier family 15 member 4 L homeolog)
